Organism: Homo sapiens
Source: MSigDB 2026.2.Hs, GO biological process

Members (35):
TRPC3, MIR21, MIR199A1, MIR214, HAND2, BMP10, MIR20A, MTPN, MIR34B, ADCY10, IGF1, PARP1, ROCK2, PRKCA, PDE9A, ADRA1B, MIR19B1, IL6ST, MIR34C, APLNR, MIR19A, EDN1, ADRA1A, MYMK, ARRB2,
CAMK2D, NR4A3, AKAP6, MIR208A, MIR17, TWF1, MEF2A, AGT, SLC9A1, ROCK1

Set: GOBP_POSITIVE_REGULATION_OF_MUSCLE_HYPERTROPHY
positive regulation of muscle hypertrophy
Exact source: GO:0014742
